HOXB2
Homo sapiens, Harmonizome dataset JASPAR Predicted Human Transcription Factor Targets 2025

homeobox B2. This gene is a member of the Antp homeobox family and encodes a nuclear protein with a homeobox DNA-binding domain. It is included in a cluster of homeobox B genes located on chromosome 17. The encoded protein functions as a sequence-specific transcription factor that is involved in development. Increased expression of this gene is associated with pancreatic cancer. [provided by RefSeq, Jul 2008] (NCBI Entrez Gene Database, 3212)

Link: https://ncbi.nlm.nih.gov/gene/3212
Set type: transcription factor
Association: target gene-transcription factor associations predicted using known transcription factor binding site motifs
Measurement: association by computational motif search

Genes (1480):
AKAP17A H4C15 COPS2 DDI2 OPN1MW3 TUSC3 H3C7 GABRA1 FCRLB ITGA10 OR4K17 TRAFD1 HYAL4 CCDC152 OR8I2 ZRANB1 CATSPERB DUSP28 ZFP37 MYH4 API5 PP2D1 GPR141 OR8H2 SLC38A1
OR8U1 OR4N2 FABP9 BUB1B-PAK6 CPA5 EYS PLN ETFBKMT SPTA1 GPHRA HINT3 NR2F2 EFCAB3 UGT3A1 NNT OR5AL1 OR2T5 DOT1L TAAR8 ZFAND2B HTR3E YY2 OR2L5 DNAI7 UBA3
ENTHD1 FAABTP RIPOR1 ZNF117 ELMOD1 ERV3-1 MRPL48 GMNN OR10K2 TMEM225B CYP7A1 PDE8B PITRM1 TAX1BP1 ADH7 TAS2R10 OR6Y1 LIPI TRIM64 SLC9A4 IGSF5 HLA-DQB2 IFNE ZFHX4 STRADB
MAPRE2 CYLC2 LRRC69 ICE1 OR10AG1 MSR1 LYG2 GRWD1 OR5AR1 GOLGA1 SSU72L6 TRIM6-TRIM34 AGR3 THEMIS TRIM49D2 FABP2 PGAP4 TOX4 STX19 OR4N5 CCR2 DLC1 PI3 SMR3A PCDHB13
OR6C2 MGAT4C MFSD11 PDK4 CST8 FGF12 ETFRF1 GMNC SLC15A5 ZMPSTE24 ASB11 SLC25A46 GOLGA8N OR52A1 EVI5 OR4K14 MEF2C KRT24 OR4C6 RRAGB RGS1 KLHL41 SLC13A1 C6orf89 OR8S1
POSTN SLC5A12 CD163 FAM47E-STBD1 GRIA1 SMARCAD1 NPVF GRID2 CLDN12 ZNF519 SPATA9 ANKUB1 MAGOHB SRI DDX60L LRRC70 OR2L13 OCLN GPRC6A NDNF CERKL DEFB114 GLMN ARHGEF26 PMEL
CNTNAP2 SNRPN PEX7 VPS72 FOXC2 DEFB130A GNL3 OR1Q1 TSPAN6 DCN RBMXL2 OMD ABCA10 GUCY2D ASB14 CASP1 DMAP1 PCDHA6 CCNG1 OR6C6 S1PR1 GZMH LEKR1 NEBL POLR1B
OR2L2 RNF20 OR4Q2 OR4M2B TVP23C-CDRT4 LGALS9C LSM6 JAK2 EPYC SCN3A PM20D1 OR2G6 OR10A3 OR2J1 HTR3B OR5M3 MYPN OR6N1 ARTN OR10G7 OR52J3 RBMX PCDHB11 TMEM178A MRPS35
IMPG1 DYRK1A RBBP5 GABRR2 NPFFR2 TM9SF4 SGMS2 SPINT4 OTOL1 STEAP2 SLC22A7 GIMD1 CR1 NEU3 PCDHGB3 ENAM PABPC5 MIURF EHHADH PRPS1L1 SOX4 VCX3B OR52E1 TMPRSS4 KRT28
OR4F15 RGS21 TAFA2 KLHL10 IL5 GPR65 DDAH1 TACC1 RPE65 LDHB PRR20E CLEC1B P2RY13 IL23R LYPLAL1 NUBPL RFPL4AL1 SPRYD4 RFPL4A WDR76 CACNG8 ETNK1 MFAP1 PMF1-BGLAP CPNE2
OR4F17 NIPSNAP3A TRIP4 OR10K1 TRAPPC3L PCLAF NDEL1 TSPAN19 ABCB1 LRRIQ1 KIF2B FNDC7 HECA ZMAT4 DTHD1 RBM33-DT SALL4 ZBBX EIF4EBP2 OR9K2 RASSF6 CUBN KIAA0408 TBL1X UBN2
MTR NKAPD1 GOLGA8T GOLGA8H GOLGA8J OR4L1 CD200R1 TAAR9 GJE1 OR5L1 OR2AP1 ZNF536 DUXB DNM3 GJA8 SCYL2 CLEC17A ZNF124 FMO4 INVS MMP12 CHGA ZNF681 ITGAV COL14A1
SUGCT ACSS3 FANCC OR2L3 ERCC1 POLR3F DEFB107B OR5L2 DEFB110 PRKG2 LPAR4 TRPM8 FRMPD4 OR5I1 MSRB3 GYS2 LUZP2 ERMP1 OR4K5 OR4K2 GFRA1 CXXC4 IMMP1L OR5H6 LYRM7
PCDHB14 PTPRQ IDO2 CDKL4 MIPEP TRPC1 CMKLR2 PSMA7 TMPRSS11F KRTAP2-2 OR52N4 CDC42EP3 OR8J3 FAM204A IGSF6 PCDHGA3 PFKM RPL4 GLRX5 OR5T3 OR1B1 FUNDC2 ACAD10 IL36RN HTR4
GEMIN8 ANGPTL3 ALG13 CEACAM21 RNASEL TECTB MACC1 DSCAM OVCH2 RNF133 AFF1 CRYGS NAPG HEPACAM2 OR4S2 PSMC2 DUSP12 SYK OPN5 ZNF585A CSGALNACT2 ZC3HAV1 SELENOI WDCP BRD3OS
ITPRID1 TRIM51G FCER1A SFTA2 SLC38A9 RGS18 IFNG ADAMTS13 MC2R OR4P4 GTPBP1 GIMAP2 KCNJ2 CRISP2 SLC26A3 REXO2 CLEC3B DMXL1 VSIG2 SPDYE8 DORIP1 CADPS2 HFE TSPAN13 PLCL2
LRRC19 FBXO38 DCAF8L2 TMEM156 SAYSD1 WFDC11 CHD1L TM4SF4 PCDHB6 UGT1A5 TMPRSS11B GLIPR1L2 CHURC1-FNTB SLC2A2 RTTN STRIT1 SORBS3 SKA3 NAT9 OR8B8 IBSP XIRP2 DCTN3 P2RY12 HSD17B2
UBQLNL PIK3C2G A1CF ADAM28 NEUROD1 CTIF DHRS9 KRTAP4-9 PRR27 MYRFL OR13D1 LOC100996750 OR10A4 TTC39C TRPS1 KLRC1 COL4A2 CFHR3 IL31RA PTP4A1 ITFG1 PRKCH ZNF770 OSTN SHROOM3
CYLC1 FMO3 CSN1S1 CFAP73 DEFB130B SSU72L5 SLC38A12 CFI AGXT COL5A2 KCTD6 WASF2 MAGT1 PTPMT1 MGP WDR11 ZNF596 PCDH10 CCL18 ANKAR SEC11C CARD6 TRPM3 KIAA0825 OR4C45
MPP2 CACYBP CLCN3 BMP4 OR4C13 CXCL8 SNX7 LMO1 CABLES1 AMTN OR6C65 TRPC6 CASP4 CEP290 PCDHB3 OR51A7 OR4N4 PCDHA5 MLPH ING4 SLC11A2 OPN3 MLANA OR51M1 OR6C68
RBL1 TRPC7 AK5 SMIM30 OR9H1 CEP128 DSG4 OR2A7 LYRM9 OR4Q3 PCNX4 DRC8 PCDH18 POLR3B OR9A2 OR8B12 CHRFAM7A PLGLB1 DNAJB6 TTLL3 ARRDC3 DIRAS3 NME5 AKAP1 CCDC81
OTOA FUBP3 EFCAB11 TDP1 APOL3 CDC14A NLRP4 DEFB127 MYO1B DTX3L ANKEF1 TNFSF15 TRO KBTBD11 SLC25A16 SHPRH VWA5A PCNX1 PPP1R2C RBM14-RBM4 DEFB132 WDR49 CNTN5 LRRC28 RNASE12
CNKSR2 KLHL8 KERA WDR72 EXOSC3 UBASH3B SPX TRIM73 CRISP1 IAH1 PAK4 UGT2A2 LECT2 ATP6V0D2 SMCP ZPBP GPC6 ARMCX5 EIF3E OTX2 UPF3B MTAP OR10A2 TVP23B MSH5
HADH GPC3 PPIAL4E UCHL1 EFCAB13 HSPA1B RIOK2 C8A ACSF3 PAPPA2 CYB5R4 ZNF727 SLC38A6 KCNF1 STARD3NL OR14J1 DLX1 CHCHD2 GSTA5 SCO1 SULT1E1 PCDHA10 UNCX IL15 MS4A1
LRRN3 OR9I1 MPV17L FYCO1 OR8H3 TRIM22 CLPSL1 MFN1 RNASE9 GPA33 GNG11 PCGF6 CR2 METTL2B NDUFA8 NBPF19 IFNAR1 CD200R1L VANGL2 NKAPL APOOL CRYAB SLCO1B3 OR7C2 TRPA1
SAMD9L L3MBTL1 ASB4 KLB CAPN7 FAM240A FKBP14 HLA-DMB SMU1 OR13G1 DCD GLRB NFATC4 ACY1 RRH PCDHGA7 HESX1 OR2M3 GLRX2 HDAC1 ERMN DEFB119 WFDC10A AGBL5 BPIFC
ADAM20 HTN3 CREB5 XPOT IQCB1 CENPF REPIN1 CDC73 SPINK14 NUDCD1 SLCO1B1 HMSD NME9 IQCJ KRT23 ZNF664 UGT1A3 TMEM176B LURAP1L COL4A6 COL4A5 TAS2R9 MYH15 PGC PM20D2
GPR87 AP5M1 MTFP1 TMEM126A SPRY1 MYH1 EIF4H TUT7 FTCDNL1 SRD5A3 PSMB1 FOXN3 COBLL1 INSL5 CTAGE8 SOSTDC1 PAGE5 DBR1 EED POLN APBB2 PSKH2 OR5D16 WDR41 PIH1D2
ZNF708 OR9Q2 PAG1 ZNF670 PRSS56 ZFP69 SLC24A4 ZNF292 OR10G3 RAVER2 ANKRD44 VLDLR PLXNA4 CMTR1 GNAO1 HAUS3 CA1 HSD3B2 SLC16A9 CRB1 CD40LG CD1E FCGR1A LRRTM3 CTR9
BCAP29 OR6C3 KRTAP22-2 MTMR9 IL9 RB1CC1 TFEC IL38 RSPH4A BAZ1A SEMA4B PRPSAP2 PCDHGA9 SEPTIN14 MRPL58 RARS1 GOLGA8Q GGA1 MGA RAPGEF3 CHMP6 OR7A5 CRNKL1 GFRAL PPIG
RBM27 MUC15 APBB1IP ZNF620 KRT222 EHF CMC2 GLYATL3 OR5T1 CLEC7A OR2T11 CNBD1 DEFB112 PRKG1 PMEPA1 IFI16 PLGLB2 CLCA4 BCAS4 ZBED3 NUP133 AGPAT5 GABRG2 GABRG1 MMP10
IL33 OR8K1 CD101 SNX12 ZNF619 CLEC2D RNASE7 NMUR2 CLCN5 ERC2 RFTN2 BRINP2 TNFAIP3 DEFB106A ARHGEF10L SERF1A SERF1B ADAD1 BCS1L CD163L1 CUTC ATP11C ABCC9 TMPRSS11D NEO1
TAS2R39 OR7C1 CSDE1 CXCL11 GHRHR MON1B POU2F1 ZNF444 RPS8 CLDN14 TNFRSF11B PRXL2A GRAMD2B MRNIP MARCHF9 SPATA31F1 DLGAP5 IFI35 ZNF674 BDNF NUDT19 TDRKH OR5K3 CYTIP ZCCHC8
FASLG LRIF1 IFT88 FKBP1B CASQ2 IL26 ELP4 ASXL3 ERVV-1 KLHL15 FANCB HOXA4 GSTA1 SMIM19 RIPPLY2 DCTN6 BROX C8B LRRK2 RNF125 CAPZA2 COX6C FIBIN MAB21L2 UTP14A
PROSER1 ARPP19 RPS6KB1 SCRN3 BPIFB6 MAP3K19 ZBTB8A OXSM OR10R2 CYSLTR1 LAPTM4A BTNL2 PAMR1 ARHGAP24 NANS FLVCR1 PCDHGB4 COL28A1 OR2T12 MPZL3 TAF7 CELA2B ZNF677 OR13A1 TYRO3
USP30 CYP2C19 TJAP1 TUBD1 OR10G9 OR10G8 DBF4B ATXN7L3B ANGPTL1 AMACR LANCL2 ANKRD30B CEP41 DHRS2 ABRACL TMEM167B RNASE3 MRRF DEFB105B TENM3 TCEAL2 FBXL15 TMC1 DNAJA1 ACOT12
LMBRD1 CDK10 FAM216A SEC24C DTNA CEP97 TMEM218 USP53 ADGB TMEM63B OR5F1 MYOM2 FCRL5 ARHGAP11B DLAT APTX DRAM2 ASB18 ZNF41 OR10A7 FDX1 TBX19 GLYAT ZNF462 OR4C3
TMEM244 ZEB2 OR8A1 LRRTM1 LCE1F ASB15 CFHR4 TIPARP TAS2R7 TAS2R3 ANGPT2 CD300E PCDHGA10 IL12RB2 IFIT1 FIGN SNX24 PRRG4 ATP12A MSX2 SUMO4 STXBP3 FBXW10 OR6K6 MYOT
S100G KRTAP15-1 ARFIP1 TNPO1 PYROXD1 RNF180 CFC1 DOK5 VDAC2 PRR23D2 MOSPD2 UFL1 HRNR MYH8 GPR34 C3AR1 RTRAF GET1 SELENOK SLF1 DMAC1 H4C7 PPP4R3C LINC02610 ZNF892
CIRSR CSNK2A2IP TRIML2 ZNF302 GLIPR1 AZIN1 SLC25A38 RMND1 CTSV ROCK2 AICDA PDHX SFRP4 NEDD1 SSR3 HOXD8 HOOK3 MAP3K13 PRAMEF12 SPANXN4 DAPK1 EBLN2 CTNNA3 PREX2 SBDS
KRTAP19-4 ABCG1 SULF1 MANSC1 TFAP2D HTR2A NBPF4 UGT3A2 ZKSCAN1 ACTR10 FZD2 ANKRD33 CD83 FER UBR1 IL17F TMEM52B HIGD1B OR14I1 GALK2 PCDHGA12 OR5AS1 FGF7 DEFB105A FAM110A
FNDC3A PHF5A TCEAL8 ENSA KLHL28 TRIM42 PPP2R3C RPL38 SGK3 ACTBL2 CEPT1 PBOV1 KDM6A ZNF718 OR2J2 EPC2 CABS1 MRPL50 KRTAP21-1 OR5K2 SCGB2B2 PDCD2L OR2A42 AIG1 SEZ6
COQ10B SLC26A2 ENPP4 COX4I1 CETN3 CPED1 RTCA NAMPT KIT OR8D2 ANXA10 OR4F6 NT5C3B OR2A14 GZMK OR6K3 ESR2 C1QTNF2 RARS2 ORC3 UTS2 FAM217A DDX11 NTPCR KIFAP3
OR10X1 OR52E6 GC USP43 PKD2L2 OR2T8 A4GNT YAP1 YPEL2 ZNF728 STATH NAXE SLCO1B3-SLCO1B7 CCDC196 OOSP4A DEFB109B OR4N4C CIMIP7 HEMK2 SCPPPQ1 DCPH1 TMC5 TMEM252 QPCT OR5B2
MRPL15 PHLPP1 MTUS2 TLR10 KLF7 KRTAP19-3 SEMG1 OR7G2 ZKSCAN2 FUT5 MMP1 MYCN TNMD OR4M1 OR5A2 SPAG6 IL18R1 GTPBP8 PFDN4 GLIS3 OR4C11 HAUS2 OR12D2 ATP1B3 FFAR4
LRRC57 MRPL54 CRISP3 OR52H1 CARD18 TXLNB OR11H4 CSRP3 PLEKHG7 OR5P2 MBNL2 RAB44 IFT22 LIX1 DTX4 SLC9A9 TBX6 AASDHPPT NPIPB8 LGSN CSF1 RGMB TMEM106A SNU13 H2BC4
INSL4 OR8B4 RWDD2A COPS4 OR10Z1 CPA4 DEFB134 CCDC28A SZT2 FLCN GHRH MED8 PRPF18 NR4A2 OR5M10 BRI3BP NUDT12 TMEM74 RNF103-CHMP3 SLC16A7 GPR158 SRFBP1 DDX42 USP26 AMBN
HEBP1 CCR8 CXCL13 FLAD1 ITGA4 ABAT CFH PHACTR1 GOLGA8B ZNF830 RAB33B KRTAP1-4 DHRS13 CFAP126 OR4D6 PEX11G INPP1 AGAP4 ARL13A VSTM4 OSBP2 SERPINI2 DMRTA1 PATE4 ANKS4B
MAPK4 LMOD3 COX6A2 IL20RB OR5H15 CNOT12 CXCR5 PNN DNAJB13 TFAP2B MBOAT4 GPATCH2L HYLS1 APPL2 TBK1 HSF2 FOSB BPIFA3 TRIM23 BAG2 FZD6 ERP29 ANKRD1 ANXA1 KRTAP9-7
ZC3H11B HOXB4 PPP4R4 ABCA5 SCN8A NCK2 SLC39A12 SLC39A14 CAP1 LARP7 SLC35B1 TRIM40 MCOLN1 PNKD KCNMB3 FABP7 OR2J3 NME4 EPC1 LYST TMTC3 RCBTB2 OR51G2 MAGEB10 GPR52
MYO3A TSLIG1 EQTN ZNF17 MIER3 ST8SIA3 TXLNA PCDHA1 PCDHA4 PCDHB16 LTBP1 NXPE3 LRP12 JAGN1 OR51B2 ARHGAP5 CDK7 COG6 MNAT1 RBM46 HIF1AN ARHGAP18 SMC6 MRPS30 AP1AR
CWC22 VN1R2 KYAT1 CFAP65 VEGFD TMEM268 PLPPR5 TOGARAM2 JHY CFAP299 MTLN SSU72L3 OR14L1 SPATA31G1 GSDMC KDM1A ZNF300 FUBP1 SAMSN1 KRT32 KRTAP3-3 SLC38A3 IDI2 MAT1A GABRR3
HTATIP2 WDR44 COPS7A RGSL1 HHAT GLYATL2 PACRGL TIGAR IPO7 OR5AK2 SNTN DNAJB4 LRRC39 TSHR CCDC82 ANKH UTP6 TERF1 RASSF7 TRPC5OS BCAT2 C1D LEMD3 COL15A1 EHBP1L1
C1QB ATF7 GUCY2F OR12D3 TRIM74 GPR22 NOL6 TMEM100 MATR3 ZBTB41 JRKL OR11H6 ATP6V1F ZNF18 AKAP9 SLC22A14 ZNF99 WSCD1 TLE2 FAM174A GPR82 RBMS3 NPIPB3 NPIPB4 TUBA4A
GPHN RHNO1 IMPG2 SPATA21 SYNPR IARS2 LMNTD2 CWC27 AKNA SPRY3 MRTFB WASHC4 TEX46 SPICP3 KDSR-DT TAF11L7 OR8J2 PLD3 CDCA4 DISP1 HSFY2 KRTAP8-1 SCTR MUC21 OR4C16
WDR54 KIF20B KLRC4 KDM3A PIGA REG3A CAPN13 PA2G4 OR2AT4 RUNX1 IQCF5 TMEM106B SCYGR2 OR1S1 PENK CRADD LIMCH1 TRIM50 HNRNPM STXBP5L MIA3 KCNC3 KCNJ3 THAP6 SPINK7
SPINK6 PPP3R1 CDC7 OR51B6 RNF185 LAMA2 OR51E2 HEY1 FKBP6 MACROH2A2 OR51C1 KRT39 KRT35 OR8J1 UTP14C KDM8 SDF2L1 DAZL ABCA12 LYZL4 ADRA1B FOXG1 NR2F1 KANSL3 SLC39A13
ZBTB37 PPIAL4D PPIAL4G MOGAT1 MYL6B CCT3 EHBP1 MEI4 FER1L5 CDC16 LIPJ OR52D1 AKR1E2 ADPRH ATF7IP PCDHGC3 RNF182 BRIX1 TUBGCP4 MARCHF7 FMC1-LUC7L2 ZSCAN5C ARB2A PPIAL4H AP2B1
MUC13 CDH12 SH2D4B DCAF8 NSUN3 APOD CYBB WBP2NL PIAS1 JAM2 ZFC3H1 FAM9B OR4C12 GJA1 GPR4 TRMT5 ZMYM4 MGAM C1GALT1 OBI1 LARGE1 ETDB DDX59-AS1 KRTAP3-2 POLR3E
RAI1 CES5A P2RY2 CWF19L1 GPX2
